Organism: Homo sapiens
Source: Harmonizome dataset HMDB Metabolites of Enzymes
Set type: metabolite
Association: protein-metabolite associations by manual literature curation
Measurement: association by literature curation

Genes (34):
PNLIP, APOC3, CES1, LIPG, PNLIPRP1, APOB, SLC27A1, CD36, CETP, MOGAT2, PNPLA3, APOE, CPT1B, LIPC, LIPF, MOGAT1, DGAT1, APOA4, APOA5, CPT1A, MOGAT3, CPT2, P4HB, MGLL, LIPA,
PLB1, LIPE, DGAT2, MTTP, PNPLA4, LPL, PNLIPRP2, APOA1, CEL

Gene list: TG(20:4(5Z,8Z,11Z,14Z)/22:6(4Z,7Z,10Z,13Z,16Z,19Z)/22:4(7Z,10Z,13Z,16Z))
Link: http://www.hmdb.ca/metabolites/HMDB54322
